Anaplasma marginale str. St. Maries: curated Gene Ontology annotations
Source: UniProt-GOA
Evidence codes: EXP inferred from experiment; IDA direct assay

actin filament binding (molecular function, GO:0051015)
- aaaP (Appendage-associated protein): enables, IDA PMID:15557651

biological process involved in interaction with host (biological process, GO:0051701)
- aaaP: involved in, IDA PMID:15557651

extracellular region (cellular component, GO:0005576)
- aaaP: located in, EXP PMID:15557651

symbiont-containing vacuole (cellular component, GO:0020003)
- aaaP: located in, IDA PMID:15557651
